cis-Golgi network
Nakaseomyces glabratus CBS 138, Gene Ontology annotations

The network of interconnected tubular and cisternal structures located at the convex side of the Golgi apparatus, which abuts the endoplasmic reticulum.

Identifier: GO:0005801
Synonyms: cis Golgi network
Parent terms: is a intracellular membrane-bounded organelle; part of Golgi apparatus
Child terms with annotated genes: cis-Golgi network membrane (1)
Aspect: cellular component
Evidence codes: IEA electronic annotation

Genes annotated directly (2):
- CAGL0E03872g: located in, IEA
- CAGL0I08569g: located in, IEA

Further genes annotated to more specific terms (1):
- CAGL0M05621g
